GO term: RNA 2',3'-cyclic 3'-phosphodiesterase activity
Species: Pseudomonas aeruginosa PAO1
Database: Gene Ontology annotations
Description: Catalysis the reaction: a 3'-end 2',3'-cyclophospho-ribonucleotide-RNA + H2O = a 3'-end 2'-phospho-ribonucleotide-RNA + H+.
Identifier: GO:0008664
Parent terms: is a phosphoric diester hydrolase activity
Aspect: molecular function
Evidence codes: IBA biological aspect of ancestor; IEA electronic annotation

Genes annotated directly (1):
- ligT (2'-5' RNA ligase): enables, IEA; IBA
